Organism: Rattus norvegicus
Source: Rat Genome Database disease ontology annotations
Evidence codes: IEP expression pattern; IMP mutant phenotype; ISO sequence orthology

Genes annotated directly (3):
- Havcr1 (hepatitis A virus cellular receptor 1): IEP PMID:22367506 | susceptibility, ISO PMID:23220287
- Myocd (myocardin): ISO PMID:30971740 | ameliorates, IMP PMID:30971740
- Mir21 (microRNA 21): ameliorates, IMP PMID:28760335

Disease: Cardio-Renal Syndrome
Condition where a primary dysfunction of either heart or kidney results in failure of the other organ (e.g., HEART FAILURE with worsening RENAL INSUFFICIENCY).
Identifier: DOID:9007325
Synonyms: Cardiorenal Syndrome; Cardio-Renal Syndromes; Cardiorenal Syndromes; Reno Cardiac Syndrome; Renocardiac Syndrome; Reno-Cardiac Syndromes
Parent terms: is a kidney failure; is a syndrome; is a congestive heart failure
